Organism: Schizosaccharomyces pombe
Source: PomBase single-locus phenotype annotations

Genes whose perturbation gives this phenotype (1):
- dni2 (claudin-like protein Dni2): dni2-deltaCT (partial_amino_acid_deletion, Not assayed or wild type, microscopy) PMID:29134248; dni2-C74SC85S (amino_acid_mutation, Not assayed or wild type, microscopy) PMID:29134248; dni2-C85S (amino_acid_mutation, Not assayed or wild type, microscopy) PMID:29134248; 3 more

Phenotype: abolished protein localization to shmoo tip membrane, with protein distributed in plasma membrane
A cell phenotype in which the localization of a protein to the plasma membrane at the tip of a shmoo, or mating projection, is abolished, and the protein is instead detected distributed over a greater area of the plasma membrane than normal.
Identifier: FYPO:0006586
Synonyms: abolished protein localisation to mating projection tip membrane, with protein distributed in plasma membrane; abolished protein localization to mating projection tip membrane, with protein distributed in plasma membrane; abolished protein localization to plasma membrane at shmoo tip, with protein distributed in plasma membrane; abolished protein localization to shmoo membrane fusion domain, with protein distributed in plasma membrane
Parent terms: is a abnormal protein localization to shmoo tip membrane
